Transcription factor: CEBPG (CCAAT enhancer binding protein gamma)
Species: Homo sapiens
Database: ChEA3 tissue library, muscle
Content: genes co-expressed with the factor in samples of this tissue

Co-expressed genes (300):
ZNF768 HSF2 E2F6 ANKRD46 GNPAT RAVER2 PPP6C PDHX RPRD1A LTAP1 COX10 ENSA FAF1 KCMF1 CHCHD3 ATPAF1 FAM220A NT5C3A HAX1 EIF4E3 EPM2A UCHL5 CNBP NIPSNAP2 SFXN4
PHKA1 MID2 FUNDC2 SUCLA2 SETD3 UBL4A CUTC LGALSL HBS1L TAPT1 MRPS18B CHCHD4 MRS2 HOXA10 DIS3L FBXO34 CRKL NGRN GKAP1 DDX59 LSMEM1 RNF128 COQ7 TBCE OSBPL1A
NAA30 OSBPL11 SRRD ACAT1 SLC25A12 KAT2B WWP1 PRKAB2 FBXO3 TCAIM KPNA3 DUSP3 UBE2QL1 LONRF1 AKTIP TMLHE CAB39 PGM1 FBXO45 POPDC3 BTBD6 ISCA1 ACADM YIPF7 NTPCR
PHYH PLAAT1 GYG1 SLC25A4 FAM47E-STBD1 SDHB ANAPC16 DLAT GID4 C22orf39 USP38 UQCRFS1 UBE2G1 AKAP7 DNAJA3 CCDC43 PHF10 NIPSNAP3B DUSP28 DLD CLIC5 COA8 RAB4A SLC9A2 MSS51
RRAGD ALDH5A1 ASB8 RPP14 STAU2 UBE2D1 HJV CUL1 QRSL1 EBAG9 PPTC7 MYOZ3 SDHD COQ3 RPL3L FBXL17 UBAC1 AGTPBP1 CDC37L1 SAMM50 BTBD1 PRKN PKIA ILRUN SIRT5
ANKRD40 GOT2 PPID AIMP2 PCMT1 SMCO1 DNAJC21 UBE2D4 NAA50 KCNS3 RCHY1 COQ2 POLR3E TRMT1L ALKBH5 ZNF41 TMEM38A PRKCQ GTF3A CLYBL DUSP13B PLPBP PTER GHITM DHRS7
PPM1B TM6SF1 XK SFMBT1 ESRRA LRRC39 CASQ1 DBNDD2 NMNAT3 MYOZ1 NEDD1 LYSMD1 CLCN4 WI2-1896O14.1 ST3GAL3 TIMM21 COQ10A CACNA2D3 TADA2B NGLY1 CA2 HEBP2 GPD1L RPUSD4 CIPC
ENO3 FAM78B VDAC3 PYGM MB MRPL35 VAPB HSDL2 RP11-80H18.3 SLC37A4 ANKRD23 UQCRC2 NARS2 CYC1 FECH RTN4IP1 PCCB KANSL2 C1orf21 RABEP1 ACYP2 FKBP3 GFM1 KBTBD12 XTBD1
POLB DHTKD1 AGMAT HTATSF1 PIGH PDIK1L PFKM TMOD4 ADSL FEM1A MRPL16 C11orf71 HSPA9 TMEM233 KCNJ11 HADH ETFDH ANK1 SGCG TARS2 ALG1L1P KRT8P12 DDIT4L NDUFA5 PHKB
PET117 FXN IMPA2 MRPS35 AMIGO1 VBP1 KLHL34 NDUFS1 COQ8A NKIRAS1 P2RY2 GPHN EGLN1 SLC25A11 ST6GALNAC2 PPP1R3B ZNF25 PDCD2L PRKAR2A MYOT DUSP29 DHRS7C CKMT2 GRSF1 PEBP4
TMEM11 RNF146 CD38 RORC LRRC2 CPT1B PPP1R3C DUSP26 CUL2 RP11-345K20.2 MAPK12 GUF1 PRADC1 FAN1 MRPL15 SMOC1 LRRC37A7P IDH2 CUL4A COPS3 RAF1 THAP11 COX15 NDRG2 COPS5
RPRD1B DCUN1D2 SLC25A30 DNAJB5 TRAP1 MRM3 LIN7B DNAJB6 MRPS9 COPS4 HIRIP3 RNF157 KPNA1 AKAP1 NNT GPN3 NDUFS3 COQ9 CLPX IDH3B MACROD1 RAB10 TSPAN7 PSTPIP2 SPRYD7
